Organism: Homo sapiens
Source: miEAA, NPInter mature

microRNAs (27):
hsa-miR-1224-3p, hsa-miR-129-1-3p, hsa-miR-129-2-3p, hsa-miR-1291, hsa-miR-15b-3p, hsa-miR-16-1-3p, hsa-miR-183-3p, hsa-miR-18a-3p, hsa-miR-221-3p, hsa-miR-24-1-5p, hsa-miR-24-2-5p, hsa-miR-3154, hsa-miR-346, hsa-miR-370-3p, hsa-miR-424-3p, hsa-miR-4269, hsa-miR-4284, hsa-miR-4288, hsa-miR-4292, hsa-miR-455-3p, hsa-miR-501-3p, hsa-miR-502-3p, hsa-miR-550a-5p, hsa-miR-574-3p, hsa-miR-593-3p,
hsa-miR-605-5p, hsa-miR-632

microRNA set: TRAF4
